Organism: Macaca mulatta
Source: Gene Ontology annotations
Aspect: biological process
Evidence codes: IBA biological aspect of ancestor; IEA electronic annotation

Genes annotated directly (1):
- INPP5F (inositol polyphosphate-5-phosphatase F): involved in, IBA; IEA

Genes annotated directly: involved in, IEA (8):
DNAJC13, POPDC1, SH3TC2, PLA2G3, RAB11FIP3, ATP9A, RAB11A, RAB11B

Further genes annotated to more specific terms (11):
- ARHGAP8 (Rho GTPase activating protein 8)
- PLA2G4E (phospholipase A2 group IVE)
- EHD1 (EH domain containing 1)
- SORL1 (sortilin related receptor 1)
- EIPR1 (EARP complex and GARP complex interacting protein 1)
- AKAP5 (A-kinase anchoring protein 5)
- ARHGAP44 (Rho GTPase activating protein 44)
- EHD2 (EH domain containing 2)
- ARHGAP1 (Rho GTPase activating protein 1)
- ACTN2 (actinin alpha 2)
- GRIPAP1 (GRIP1 associated protein 1)

GO term: regulation of endocytic recycling
Any process that modulates the frequency, rate or extent of endocytic recycling.
Identifier: GO:2001135
Parent terms: is a regulation of intracellular transport; is a regulation of vesicle-mediated transport
Regulates: regulates endocytic recycling
Child terms with annotated genes: regulation of endosome to plasma membrane protein transport (3); negative regulation of endocytic recycling (2); positive regulation of endocytic recycling (7)
